# Arthrogryposis

Organism: Homo sapiens
Source: PanelApp Australia gene panels (green: diagnostic grade; amber: borderline; red: low evidence)

This panel contains genes that have been associated with multiple congenital contractures (arthrogryposis). Primary genetic aetiologies include neuropathic processes; myopathic processes; end-plate abnormalities; and syndromic/metabolic disorders that affect the movement of the developing embryo/fetus. This panel has been compared against the Genomics England PanelApp 'Arthrogryposis' panel with all discrepancies resolved, and reciprocal feedback provided to Genomics England, 1/8/2020. Updated following literature review 25/11/2025.

Genes on the panel (243):
- LAMA2: green, (biallelic; Muscular dystrophy, congenital, merosin deficient or partially deficient, MIM# 607855; Muscular dystrophy, limb-girdle, autosomal recessive 23, MIM# 618138) PMID:30055037
- NEK9: green, (biallelic; Lethal congenital contracture syndrome 10, MIM# 617022; Arthrogryposis, Perthes disease, and upward gaze palsy, MIM# 614262) PMID:26908619 PMID:21271645
- FAM20C: amber, (biallelic; Raine syndrome, MIM# 259775)
- GLDN: green, (biallelic; Lethal congenital contracture syndrome 11, MIM# 617194; MONDO:0014965) PMID:27616481 PMID:32812332
- DOK7: green, (biallelic; Fetal akinesia deformation sequence 3, MIM# 618389; Myasthenic syndrome, congenital, 10, MIM# 254300) PMID:19261599 PMID:31880392
- DNM2: red, (biallelic; Lethal congenital contracture syndrome 5, MIM# 615368) PMID:23092955
- PIP5K1C: green, (biallelic; Lethal congenital contractural syndrome 3, MIM# 611369) PMID:17701898 PMID:38491417
- CHST14: green, (biallelic; Ehlers-Danlos syndrome, musculocontractural type 1 (MIM#601776)) PMID:26373698
- PMM2 (phosphomannomutase 2): green, (biallelic; Congenital disorder of glycosylation, type Ia, OMIM #212065)
- GBA1: green, (biallelic; Gaucher disease, perinatal lethal,MIM# 608013) PMID:31192173
- PI4KA: amber, (biallelic; Polymicrogyria, perisylvian, with cerebellar hypoplasia and arthrogryposis, MIM# 616531)
- CNTNAP1: green, (biallelic; Hypomyelinating neuropathy, congenital, 3, MIM#618186; Lethal congenital contracture syndrome 7, MIM# 616286) PMID:28374019 PMID:29511323
- COL6A1 (collagen type VI alpha 1 chain): green, (both monoallelic and biallelic (but biallelic mutations cause a more severe disease form); Bethlem myopathy MIM#158810; Ullrich congenital muscular dystrophy MIM#254090) PMID:20301676 PMID:25535305
- EXOSC3: red, (biallelic; Pontocerebellar hypoplasia, type 1B, MIM# 614678) PMID:23284067
- ADCY6: green, (biallelic; Lethal congenital contracture syndrome 8, OMIM # 616287; MONDO:0014570) PMID:33820833
- GLE1: green, (biallelic; Lethal congenital contracture syndrome 1, MIM# 253310) PMID:18204449 PMID:22357925
- TNNT3: green, (monoallelic; Arthrogryposis, distal, type 2B2, MIM# 618435) PMID:12865991 PMID:19142688
- DCX: red, (x-linked; Lissencephaly, X-linked, MIM# 300067) PMID:20301364
- PEX7: green, (biallelic; Rhizomelic chondrodysplasia punctata, type 1, MIM# 215100) PMID:11781871
- RXYLT1: red, (biallelic; Muscular dystrophy-dystroglycanopathy (congenital with brain and eye anomalies), type A, 10, MIM# 615041)
- ACTB: amber, (monoallelic; Baraitser-Winter syndrome 1 (MIM#243310)) PMID:32588558 PMID:27625340
- B3GNT2: red, (biallelic; Muscular dystrophy-dystroglycanopathy) PMID:23359570 PMID:23877401
- CACNA1S: green, (biallelic; Congenital myopathy 18 due to dihydropyridine receptor defect, OMIM #620246)
- CDK5RAP3: amber, (biallelic; Neurodevelopmental disorder, MONDO:0700092, CDK5RAP3-related) PMID:42045457
- PHGDH: green, (biallelic; Neu-Laxova syndrome 1, MIM#	256520) PMID:25913727
- BLTP1: green, (biallelic; Alkuraya-Kucinskas syndrome, MIM# 617822) PMID:29290337 PMID:30906834
- BORCS5: green, (biallelic; Lysosomal storage disease, MONDO:0002561, BORCS5-related) PMID:40385417
- KIF26B: red, (monoallelic; Multiple congenital anomalies MONDO:0019042, KIF26B-related) PMID:30151950
- COG6: green, (biallelic; Congenital disorder of glycosylation, type IIl	614576) PMID:32905044 PMID:35048409
- CSMD1: green, (biallelic; complex neurodevelopmental disorder MONDO:0100038)
- TOR1A: green, (biallelic; Arthrogryposis multiplex congenita, MIM#618947)
- PRUNE1: green, (biallelic; Neurodevelopmental disorder with microcephaly, hypotonia, and variable brain anomalies, MIM#617481) PMID:28334956
- ZC4H2: green, (x-linked; Wieacker-Wolff syndrome (MIM#314580)) PMID:23623388 PMID:34322088
- COL12A1: green, (biallelic; Ullrich congenital muscular dystrophy 2 , MIM# 616470) PMID:28973083 PMID:24334604
- NUP88: green, (biallelic; Fetal akinesia deformation sequence 4, MIM#	618393) PMID:30543681
- MYO9A: amber, (biallelic; Myasthenic syndrome, congenital, 24, presynaptic, MIM# 618198) PMID:26752647 PMID:27259756
- ADGRG6: green, (biallelic; Lethal congenital contracture syndrome 9; OMIM #616503) PMID:30549416 PMID:26004201
- TTN: green, (both monoallelic and biallelic; TTN-related myopathy, MONDO:0100175; TTN-related myopathy, dominant-negative TTNsv, MONDO:1060225) PMID:24105469 PMID:31660661
- CHAT (choline O-acetyltransferase): green, (biallelic; Myasthenic syndrome, congenital, 6, presynaptic, 254210) PMID:11172068 PMID:12756141
- FLNB: green, (both monoallelic and biallelic; filamin-related bone disorder MONDO:0019690)
- RAPSN (receptor associated protein of the synapse): green, (biallelic; Fetal akinesia deformation sequence 2 MIM# 618388; AChR deficiency) PMID:18179903 PMID:18252226
- ACTA1: green, (monoallelic; Congenital myopathy 2C, severe infantile, autosomal dominant, MIM# 620278) PMID:38666792
- TSEN54: green, (biallelic; Pontocerebellar hypoplasia type 2A, MIM# 277470; Pontocerebellar hypoplasia type 4, MIM# 225753) PMID:18711368 PMID:20956791
- LARGE1: green, (biallelic; Muscular dystrophy-dystroglycanopathy (congenital with brain and eye anomalies), type A, 6, MIM# 613154)
- ATRX: amber, (x-linked; Alpha-thalassemia/mental retardation syndrome, MIM# 301040) PMID:20301622
- LMX1B: green, (monoallelic; Nail-patella syndrome, MIM#	161200, MONDO:0008061)
- ADAMTS15: green, (biallelic; Arthrogryposis, distal, type 12, MIM# 620545)
- CRPPA: green, (biallelic; Muscular dystrophy-dystroglycanopathy (congenital with brain and eye anomalies), type A, 7, MIM# 614643; Muscular dystrophy-dystroglycanopathy (limb-girdle), ty) PMID:22522421 PMID:23217329
- ALG3: green, (biallelic; Congenital disorder of glycosylation, type Id 601110) PMID:16006436 PMID:26453362
- PEX16: amber, (biallelic; Peroxisome biogenesis disorder 8A (Zellweger) MIM#614876)
- NRDC: green, (biallelic; Neurodevelopmental disorder, MONDO:0700092, NRDC-related) PMID:41449824 PMID:28017472
- ARX: amber, (x-linked; Epileptic encephalopathy, early infantile, 1 308350; Hydranencephaly with abnormal genitalia 300215) PMID:21416597
- FGFR2: green, (monoallelic; Antley-Bixler syndrome without genital anomalies or disordered steroidogenesis, MIM# 207410)
- SLC35A3: green, (biallelic; Arthrogryposis, impaired intellectual development, and seizures, OMIM #615553)
- UNC50: amber, (biallelic; Arthrogryposis multiplex congenita MONDO:0015168) PMID:29016857 PMID:33820833
- TUBB3: green, (monoallelic; Fibrosis of extraocular muscles, congenital, 3A (MIM#600638); Neuropathy) PMID:20074521 PMID:34652576
- DST: green, (biallelic; Congenital myopathy 29 with contractures, MIM# 621510; Lethal congenital contracture syndrome 12, MIM# 621511)
- MYMK (myomaker, myoblast fusion factor): green, (biallelic; Carey-Fineman-Ziter syndrome	254940) PMID:28681861
- IRF6: green, (monoallelic; Popliteal pterygium syndrome 1MIM#119500)
- KIF5C: green, (monoallelic; Cortical dysplasia, complex, with other brain malformations 2, OMIM #615282)
- EIF2S3: red, (x-linked; MEHMO syndrome, MIM# 300148) PMID:23063529 PMID:27333055
- POR: green, (biallelic; Antley-Bixler syndrome with genital anomalies and disordered steroidogenesis, MIM#201750)
- PEX3: amber, (biallelic; Peroxisome biogenesis disorder 10A (Zellweger) MIM#614882)
- LMOD3: green, (biallelic; Nemaline myopathy 10, MIM# 616165) PMID:29331079 PMID:25250574
- ANTXR2: green, (biallelic; Hyaline fibromatosis syndrome, MIM# 228600; MONDO:0009229) PMID:12973667 PMID:14508707
- MYL11: amber, (both monoallelic and biallelic; Distal arthrogryposis type 1C (DA1C), MIM#619110) PMID:32707087
- TGFBR1: green, (monoallelic; Loeys-Dietz syndrome 1, MIM# 609192) PMID:35668506
- SKI: green, (monoallelic; Shprintzen-Goldberg syndrome, MIM# 182212) PMID:20301454
- PEX2: amber, (biallelic; Peroxisome biogenesis disorder 5A (Zellweger) - MIM#614866)
- ASAH1: amber, (biallelic; Farber lipogranulomatosis, MIM#	228000) PMID:31022067
- PRG4: green, (biallelic; Camptodactyly-arthropathy-coxa vara-pericarditis syndrome, MIM# 208250) PMID:10545950 PMID:29397575
- PFKM: green, (biallelic; Glycogen storage disease VII (MIM#232800)) PMID:7794557
- KLHL7: green, (biallelic; PERCHING syndrome, MIM# 617055) PMID:27392078 PMID:30142437
- HS2ST1: amber, (biallelic; Neurofacioskeletal syndrome with or without renal agenesis, MIM#619194; Intellectual disability) PMID:33159882
- FHL1: red, (x-linked; Emery-Dreifuss muscular dystrophy 6, X-linked, MIM# 300696; Myopathy, X-linked, with postural muscle atrophy, MIM# 300696)
- SCN1A: green, (monoallelic; Arthrogryposis multiplex congenita; Dravet syndrome, MIM# 607208) PMID:32928894 PMID:29543227
- SLC18A3: amber, (biallelic; Myasthenic syndrome, congenital, 21, presynaptic, 617239; arthrogryposis) PMID:28188302 PMID:27590285
- PEX5: amber, (biallelic; Peroxisome biogenesis disorder 2A (Zellweger) (MIM#214110))
- SLC29A3 (solute carrier family 29 member 3): green, (biallelic; Histiocytosis-lymphadenopathy plus syndrome, MIM#	602782) PMID:18940313 PMID:19336477
- SMPD4: green, (biallelic; Microcephaly; congenital arthrogryposis, intellectual disability) PMID:31495489
- COL25A1: green, (biallelic; arthrogryposis multiplex congenita MONDO:0015168) PMID:35077597 PMID:26437029
- CNTN1: amber, (biallelic; Congenital myopathy 12, OMIM #612540)
- PIGS: green, (biallelic; Glycosylphosphatidylinositol biosynthesis defect 18, MIM# 618143) PMID:30269814
- FLVCR2: green, (biallelic; Proliferative vasculopathy and hydranencephaly-hydrocephaly syndrome, OMIM #225790)
- MYH3: green, (both monoallelic and biallelic; Arthrogryposis, distal, type 2A (Freeman-Sheldon) 193700; Arthrogryposis, distal, type 2B3 (Sheldon-Hall) 618436) PMID:25957469 PMID:26544689
- RIPK4: green, (biallelic; Popliteal pterygium syndrome, Bartsocas-Papas type, MIM# 263650) PMID:28940926 PMID:22197489
- SCYL2: green, (biallelic; Arthrogryposis multiplex congenita 4, neurogenic, with agenesis of the corpus callosum, MIM# 618766) PMID:31960134 PMID:26203146
- MAGEL2: green, (monoallelic; Schaaf-Yang syndrome) PMID:24076603 PMID:27195816
- CHRNE: amber, (biallelic; Congenital myasthenic syndrome 4, MONDO:1040021) PMID:33193787
- NUBP2: amber, (biallelic; Neurodevelopmental disorder, MONDO:0700092) PMID:39867373
- TOR1AIP1: green, (biallelic; Muscular dystrophy, autosomal recessive, with rigid spine and distal joint contractures MIM#617072; Progeroid appearance) PMID:24856141 PMID:31299614
- NFATC2: red, (biallelic; Skeletal system disorder MONDO:0005172) PMID:35789258
- TBX22: red, (unknown; Cleft palate with ankyloglossia, MIM# 303400)
- BICD2: green, (monoallelic; Spinal muscular atrophy, lower extremity-predominant, 2A, autosomal dominant	615290; Spinal muscular atrophy, lower extremity-predominant, 2B, autosomal dominan) PMID:27751653
- FGFR3: red, (unknown)
- B4GAT1: red, (biallelic; Muscular dystrophy-dystroglycanopathy (congenital with brain and eye anomalies), type A, 13 MIM# 615287) PMID:23359570 PMID:23877401
- ADAMTS10: green, (biallelic; Weill-Marchesani syndrome 1, recessive, MIM#277600) PMID:18567016
- CHRND: green, (biallelic; Multiple pterygium syndrome, lethal type, MIM# 253290)
- TRMT1L: red, (biallelic; Neurodevelopmental disorder, MONDO:0700092, TRMT1L-related) PMID:39786990
- ATP1A2: green, (biallelic; Fetal akinesia, respiratory insufficiency, microcephaly, polymicrogyria, and dysmorphic facies, MIM# 619602; hydrops) PMID:30690204
- MED11: green, (biallelic; Neurodegeneration with developmental delay, early respiratory failure, myoclonic seizures, and brain abnormalities, MIM# 620327) PMID:36001086
- MYH2: green, (biallelic; Proximal myopathy and ophthalmoplegia, MIM# 605637) PMID:20418530 PMID:15548556
- TGFB2: green, (monoallelic; Loeys-Dietz syndrome 4, MIM# 614816)
- EMD: green, (x-linked; Emery-Dreifuss muscular dystrophy 1, X-linked, MIM#310300) PMID:26247046 PMID:34026875
- VPS33B: green, (biallelic; Arthrogryposis, renal dysfunction, and cholestasis 1 (MIM#208085)) PMID:31240160 PMID:31777725
- DYNC1H1: green, (monoallelic; Charcot-Marie-Tooth disease, axonal, type 20, MIM#	614228; Mental retardation, autosomal dominant 13, MIM#	614563) PMID:25609763 PMID:25512093
- PPP3CA (protein phosphatase 3 catalytic subunit alpha): green, (monoallelic; Arthrogryposis, cleft palate, craniosynostosis, and impaired intellectual development, OMIM #618265)
- FKRP: green, (biallelic; Muscular dystrophy-dystroglycanopathy (congenital with brain and eye anomalies), type A, 5 MIM#613153; Muscular dystrophy-dystroglycanopathy (congenital with or) PMID:11592034
- ORAI1: green, (monoallelic; Myopathy, tubular aggregate, 2, MIM# 615883) PMID:31448844 PMID:25227914
- DAG1: red, (unknown; Muscular dystrophy-dystroglycanopathy (congenital with brain and eye anomalies), type A, 9 (MIM#616538))
- POMK: green, (biallelic; Muscular dystrophy-dystroglycanopathy (congenital with brain and eye anomalies), type A, 12 MIM#615249)
- MIDEAS (mitotic deacetylase associated SANT domain protein): amber, (monoallelic; Neurodevelopmental disorder, MONDO:0700092, ELMSAN1-related)
- SLC6A9: green, (biallelic; Glycine encephalopathy with normal serum glycine, MIM#617301; arthrogryposis) PMID:27773429 PMID:27481395
- BRAT1: green, (biallelic; Rigidity and multifocal seizure syndrome, lethal neonatal, MIM#	614498) PMID:36599696
- NKAP: green, (x-linked; Intellectual developmental disorder, X-linked syndromic, Hackman-Di Donato type, MIM#	301039) PMID:31587868
- MYBPC1: green, (both monoallelic and biallelic; Arthrogryposis, distal, type 1B 614335; Lethal congenital contracture syndrome 4, MIM# 614915) PMID:20045868 PMID:22610851
- TNNI1: amber, (monoallelic; Arthrogryposis MONDO:0008779, TNNI1-related) PMID:34934811
- ATAD1: amber, (biallelic; Hyperekplexia 4, MIM#	618011) PMID:29659736 PMID:29390050
- ZIC3: red, (x-linked; Heterotaxy, visceral, 1, X-linked, MIM# 306955; VACTERL association, X-linked, MIM# 314390)
- GAD1 (glutamate decarboxylase 1): green, (biallelic; Developmental and epileptic encephalopathy 89, MIM#	619124) PMID:32282878
- KLHL41: green, (biallelic; Nemaline myopathy 9, MIM# 615731) PMID:24268659 PMID:30986853
- ERCC2: green, (biallelic; Cerebrooculofacioskeletal syndrome 2, MIM#	610756) PMID:33369099 PMID:32557569
- OFD1: red, (x-linked; Joubert syndrome 10, MIM# 300804; Orofaciodigital syndrome I, MIM# 311200) PMID:20301367
- FBN2: green, (monoallelic; Contractural arachnodactyly, congenital, MIM# 121050) PMID:33571691
- TPM2: green, (monoallelic; Arthrogryposis, distal, type 1A/2B4 (MIM#108120)) PMID:30285720 PMID:27726070
- GMPPB: green, (biallelic; Muscular dystrophy-dystroglycanopathy (congenital with brain and eye anomalies), type A, 14 (MIM# 615350))
- SMN1: green, (biallelic; Spinal muscular atrophy, type 0)
- GBE1: green, (biallelic; Glycogen storage disease IV, MIM# 232500) PMID:8613547
- CAMLG: red, (biallelic; Congenital disorder of glycosylation type IIz, OMIM #: 620201) PMID:35262690
- TRPV4: green, (monoallelic; Neuronopathy, distal hereditary motor, autosomal dominant 8, MIM# 600175)
- UBA1: green, (x-linked; Spinal muscular atrophy, X-linked 2, infantile, MIM# 301830) PMID:18179898 PMID:32181232
- MYO18B: green, (biallelic; Klippel-Feil syndrome 4, autosomal recessive, with myopathy and facial dysmorphism, MIM#	616549) PMID:33179433
- PEX12: amber, (biallelic; Peroxisome biogenesis disorder 3A (Zellweger) - MIM#614859)
- NALCN: green, (monoallelic; Congenital contractures of the limbs and face, hypotonia, and developmental delay, MIM# 616266) PMID:25683120
- B3GALNT2: red, (unknown; Muscular dystrophy-dystroglycanopathy (congenital with brain and eye anomalies, type A, 11, MIM# 615181)
- SLC5A7 (solute carrier family 5 member 7): green, (biallelic; Myasthenic syndrome, congenital, 20, presynaptic, MIM# 617143) PMID:27569547 PMID:29189923
- ECEL1: green, (biallelic; Arthrogryposis, distal, type 5D, MIM# 615065) PMID:23261301 PMID:23236030
- PLOD1: red, (biallelic; Ehlers-Danlos syndrome, kyphoscoliotic type, MIM# 225400)
- KCNK3: green, (monoallelic; Neurodevelopmental disorder, MONDO:0700092, KCNK3-related; developmental delay with sleep apnoea (DDSA)) PMID:36195757
- COASY: green, (biallelic; Pontocerebellar hypoplasia; microcephaly) PMID:30089828 PMID:35499143
- TGFBR2: green, (monoallelic; Loeys-Dietz syndrome 2, MIM# 610168) PMID:28163941
- SCARF2: green, (biallelic; Van den Ende-Gupta syndrome, MIM# 600920) PMID:20887961 PMID:23808541
- L1CAM: red, (x-linked; Hydrocephalus due to aqueductal stenosis 307000) PMID:31504653
- VAMP1: green, (biallelic; Myasthenic syndrome, congenital, 25, MIM#	618323) PMID:28253535
- PEX13: amber, (biallelic; Peroxisome biogenesis disorder 11A (Zellweger) (MIM#614883))
- SENP7 (SUMO specific peptidase 7): green, (biallelic; Arthrogryposis multiplex congenita, MONDO:0015168, SENP7-related) PMID:37460201 PMID:39763084
- COL6A3: green, (both monoallelic and biallelic; Bethlem myopathy, MIM#158810; Ullrich congenital muscular dystrophy, MIM#254090) PMID:15689448
- POMT1: green, (biallelic; Muscular dystrophy-dystroglycanopathy (limb-girdle), type C, 1, MIM# 609308)
- STAC3: green, (biallelic; Myopathy, congenital, Baily-Bloch, MIM#	255995) PMID:23736855 PMID:30168660
- PEX14: amber, (biallelic; Peroxisome biogenesis disorder 8A (Zellweger) MIM#614876)
- NEB (nebulin): green, (biallelic; Arthrogryposis multiplex congenita 6, MIM# 619334) PMID:10051637 PMID:22367672
- DPAGT1: green, (biallelic; Congenital disorder of glycosylation, type Ij; Myasthenic syndrome, congenital, 13, with tubular aggregates 614750) PMID:26033833 PMID:22786653
- FILIP1 (filamin A interacting protein 1): green, (biallelic; Neuromuscular disorder, congenital, with dysmorphic facies, MIM# 620775) PMID:36943452
- GPC3: red, (x-linked; Simpson-Golabi-Behmel syndrome, type 1, MIM# 312870) PMID:20301398
- POMT2: green, (biallelic; Muscular dystrophy-dystroglycanopathy (congenital with brain and eye anomalies), type A, 2, MIM# 613150) PMID:19138766
- PEX6: amber, (biallelic; Peroxisome biogenesis disorder 4A (Zellweger) (MIM#614862))
- FKTN: green, (biallelic; Muscular dystrophy-dystroglycanopathy (congenital with brain and eye anomalies), type A, 4, MIM# 253800)
- B3GAT3: green, (biallelic; Multiple joint dislocations, short stature, craniofacial dysmorphism, with or without congenital heart defects -MIM#245600) PMID:35151321 PMID:31196143
- SEC31A (SEC31 homolog A, COPII component): green, (biallelic; Halperin-Birk syndrome, MIM# 	618651) PMID:30464055 PMID:40508110
- PEX11B: amber, (biallelic; Peroxisome biogenesis disorder 14B - MIM#614920) PMID:20301621 PMID:22581968
- CRLF1: green, (biallelic; Cold-induced sweating syndrome 1, MIM#272430) PMID:12509788 PMID:17436251
- LIFR: green, (biallelic; Stuve-Wiedemann syndrome/Schwartz-Jampel type 2 syndrome, OMIM #601559)
- SLC9A6: amber, (x-linked; Mental retardation, X-linked syndromic, Christianson type, MIM# 300243)
- PSAT1: green, (biallelic; Neu-Laxova syndrome 2, MIM#	616038) PMID:38278647
- COG8: red, (biallelic; Congenital disorder of glycosylation, type IIh	611182)
- ERBB2: red, (biallelic; Visceral neuropathy, familial, 2, autosomal recessive, MIM # 619465, Complex neurocristinopathy) PMID:33497358
- FLNC: green, (monoallelic; Cardiomyopathy, familial restrictive 5	617047; Myopathy, distal, 4	614065)
- ERCC5: green, (biallelic; Cerebrooculofacioskeletal syndrome 3, MIM# 616570) PMID:24700531
- KLHL40: green, (biallelic; Nemaline myopathy 8, autosomal recessive, MIM# 615348) PMID:23746549 PMID:24960163
- MYH8: green, (monoallelic; Trismus-pseudocamptodactyly syndrome (MIM#158300)) PMID:20949528 PMID:17041932
- VIPAS39: green, (biallelic; Arthrogryposis, renal dysfunction, and cholestasis 2, MIM#613404) PMID:20190753 PMID:35151346
- VRK1: amber, (biallelic; Pontocerebellar hypoplasia type 1A, OMIM#	607596)
- COLQ: amber, (biallelic; Myasthenic syndrome, congenital, 5, MIM# 603034) PMID:9689136 PMID:9758617
- MET (MET proto-oncogene, receptor tyrosine kinase): amber, (monoallelic; ?Arthrogryposis, distal, type 11 (MIM#620019), AD) PMID:30777867
- DHCR24: green, (biallelic; Desmosterolosis, MONDO:0011217)
- ZMPSTE24: green, (biallelic; Mandibuloacral dysplasia with type B lipodystrophy, MIM# 608612; MONDO:0012074) PMID:11923874 PMID:22718200
- AP1S2: red, (x-linked; Pettigrew syndrome, MIM# 304340) PMID:30714330
- TRIP4 (thyroid hormone receptor interactor 4): green, (biallelic; Spinal muscular atrophy with congenital bone fractures 1, MIM# 616866) PMID:26924529
- IGHMBP2: green, (biallelic; Neuronopathy, distal hereditary motor, autosomal recessive 1, MIM#	604320) PMID:10521314 PMID:27570397
- FGD1: red, (x-linked; Aarskog-Scott syndrome, MIM# 305400; Mental retardation, X-linked syndromic 16, MIM# 305400) PMID:27551683
- ERCC8: green, (biallelic; Cockayne syndrome, type A, MIM# 216400)
- ATN1: green, (monoallelic; Congenital hypotonia, epilepsy, developmental delay, and digital anomalies, MIM#	618494) PMID:34212383
- ALG14: green, (biallelic; ALG14-congenital disorder of glycosylation, MONDO:0100559) PMID:28733338 PMID:34971077
- B3GALT6: amber, (biallelic; Al-Gazali syndrome, OMIM #609465)
- SMAD4: green, (monoallelic; Myhre syndrome, MIM# 139210)
- KAT6B: green, (monoallelic; KAT6B-related multiple congenital anomalies syndrome MONDO:0036042) PMID:22715153
- MADD: green, (biallelic; DEEAH syndrome, MIM#	619004) PMID:33723354
- TNNT1: green, (biallelic; Nemaline myopathy 5, Amish type, MIM# 605355) PMID:10952871 PMID:32994279
- EBP: green, (other; Chondrodysplasia punctata, X-linked dominant, MIM# 302960) PMID:21634086 PMID:24704792
- CASK: red, (x-linked; FG syndrome 4, MIM# 300422; Mental retardation, with or without nystagmus, MIM# 300422) PMID:24278995
- MUSK: green, (biallelic; Fetal akinesia deformation sequence 1, MIM# 208150; MONDO:0100101) PMID:25537362 PMID:25612909
- HSPG2: green, (biallelic; Schwartz-Jampel syndrome, type 1, MIM# 255800; MONDO:0009717) PMID:11101850 PMID:16927315
- MYL1: red, (biallelic; Myopathy, congenital, with fast-twitch (type II) fiber atrophy, MIM# 618414) PMID:30215711
- PLOD2: green, (biallelic; Bruck syndrome 2, MIM# 609220) PMID:22689593 PMID:12881513
- KIF21A: green, (biallelic; Arthrogryposis multiplex congenita, MONDO:0015168, KIF21A-related) PMID:37921537 PMID:34740919
- MYH7: red, (both monoallelic and biallelic; Laing distal myopathy 160500; Myopathy, myosin storage, autosomal dominant 608358) PMID:29300372 PMID:30924982
- MTM1 (myotubularin 1): green, (biallelic; X-linked myotubular myopathy MONDO:0010683)
- TPM3: green, (biallelic; Congenital myopathy 4B, autosomal recessive, MIM# 609284)
- BIN1: green, (biallelic; Centronuclear myopathy 2; OMIM #255200)
- TNNI2: green, (monoallelic; Arthrogryposis, distal, type 2B1, MIM# 601680) PMID:17194691 PMID:25340332
- DSE: green, (biallelic; Ehlers-Danlos syndrome, musculocontractural type 2, MIM#	615539) PMID:25703627 PMID:32130795
- ERCC6: green, (biallelic; Cerebrooculofacioskeletal syndrome 1, MIM# 214150)
- ZBTB42: amber, (biallelic; Lethal congenital contracture syndrome 6, MIM# 616248) PMID:25055871
- PEX26 (peroxisomal biogenesis factor 26): amber, (biallelic; Peroxisome biogenesis disorder 7A (Zellweger) MIM#614872)
- KIDINS220: green, (biallelic; Ventriculomegaly and arthrogryposis, MIM# 619501; cerebral ventriculomegaly) PMID:33205811 PMID:28934391
- MED12: green, (x-linked; MED12-related disorders) PMID:20301719
- KY: green, (biallelic; Myopathy, myofibrillar, 7, OMIM #617114)
- ASXL1: green, (monoallelic; Bohring-Opitz syndrome , MIM#605039)
- TGFB3: green, (monoallelic; Loeys-Dietz syndrome 5, MI# 615582) PMID:23824657
- CHRNG: green, (biallelic; Escobar syndrome, MIM# 265000; Multiple pterygium syndrome, lethal type, MIM# 253290) PMID:16826520 PMID:16826531
- SVIL (supervillin): amber, (biallelic; Myofibrillar myopathy, MIM#619040) PMID:32779703
- LGI4: green, (biallelic; Arthrogryposis multiplex congenita, neurogenic, with myelin defect, MIM#617468) PMID:28318499 PMID:34288120
- FKBP10 (FKBP prolyl isomerase 10): green, (biallelic; Bruck syndrome 1 MIM#259450)
- CHRNA1: green, (biallelic; Multiple pterygium syndrome, lethal type, MIM# 253290)
- LMNA: green, (monoallelic; Muscular dystrophy, congenital, OMIM #613205)
- PEX1 (peroxisomal biogenesis factor 1): green, (biallelic; Peroxisome biogenesis disorder 1A (Zellweger) MIM#214100)
- ERGIC1: green, (biallelic; Arthrogryposis multiplex congenita 2, neurogenic type; OMIM #	208100) PMID:28317099 PMID:34037256
- COL6A2: green, (both monoallelic and biallelic (but biallelic mutations cause a more severe disease form); Bethlem myopathy 1 MIM#158810; Ullrich congenital muscular dystrophy 1 MIM#254090) PMID:20301676
- CACNA1E: green, (monoallelic; Epileptic encephalopathy, early infantile, 69	618285)
- RYR1: green, (both monoallelic and biallelic; Congenital myopathy 1A, autosomal dominant, with susceptibility to malignant hyperthermia, MIM# 117000; Congenital myopathy 1B, autosomal recessive, MIM# 255320) PMID:38520674
- FLNA: green, (x-linked; FLNA-related disorders; Otopalatodigital syndrome, type I 311300) PMID:26804200 PMID:30561107
- USP14: red, (biallelic; Syndromic disease MONDO:0002254, USP14-related; Distal arthrogryposis, corpus callosum anomalies, and dysmorphic features)
- CHRNB1: green, (both monoallelic and biallelic; Myasthenic syndrome, slow-channel congenital, 601462 Myasthenic syndrome, congenital, 2A, slow-channel, 616313; Myasthenic syndrome, congenital, 2C, associated ) PMID:8872460 PMID:8651643
- TBCD: green, (biallelic; ENCEPHALOPATHY, PROGRESSIVE, EARLY-ONSET, WITH BRAIN ATROPHY AND THIN CORPUS CALLOSUM) PMID:27666370 PMID:27666374
- ASCC1: green, (biallelic; Spinal muscular atrophy with congenital bone fractures 2 MIM#616867) PMID:30327447
- PSMF1: green, (biallelic; Arthrogryposis multiplex congenita 8, neurogenic type, MIM# 621695) PMID:41986367
- SMAD3: amber, (monoallelic; Loeys-Dietz syndrome 3, MIM# 613795)
- THOC2 (THO complex subunit 2): amber, (x-linked; Arthrogryposis (MONDO:0008779), THOC2-related) PMID:37945483
- ERBB3 (erb-b2 receptor tyrosine kinase 3): green, (biallelic; Visceral neuropathy, familial, 1, autosomal recessive, MIM# 243180; Complex neurocristinopathy) PMID:17701904 PMID:31752936
- PEX10: green, (biallelic; Peroxisome biogenesis disorder 6A (Zellweger) MIM#614870)
- ACTC1: green, (monoallelic; MONDO:0019942 ACTC1 related distal arthrogrypsis)
- STIM1: green, (monoallelic; Myopathy, tubular aggregate, 1 160565; Stormorken syndrome 185070) PMID:23332920 PMID:31448844
- RBM10: red, (x-linked; TARP syndrome, MIM# 311900)
- DPM2: amber, (biallelic; Congenital disorder of glycosylation, type Iu, MIM# 615042) PMID:23109149
- PIEZO2: green, (both monoallelic and biallelic; Arthrogryposis, distal, type 3 (MIM#114300); Arthrogryposis, distal, type 5 (MIM#108145)) PMID:30941898 PMID:27653382
- LYSET: green, (biallelic; Dysostosis multiplex, Ain-Naz type 619345) PMID:33252156 PMID:40171858
- SYNE1: green, (biallelic; Distal arthrogryposis) PMID:27782104
- UNC80 (unc-80 subunit of NALCN channel complex): red, (biallelic; Hypotonia, infantile, with psychomotor retardation and characteristic facies 2, MIM# 616801) PMID:26545877 PMID:26708753
- SELENON: green, (biallelic; Congenital myopathy 3 with rigid spine, MIM# 602771) PMID:30642275
- POMGNT1: green, (biallelic; Muscular dystrophy-dystroglycanopathy (limb-girdle), type C, 3 MIM#613157)
- POMGNT2: amber, (biallelic; Muscular dystrophy-dystroglycanopathy (limb-girdle) type C, 8, MIM# 618135)
- PEX19: green, (biallelic; Peroxisome biogenesis disorder 12A (Zellweger) MIM#614886) PMID:36931687
- ISLR2: amber, (biallelic; hydrocephalus; arthrogryposis) PMID:30483960

Parent terms: is a Neurology and neurodevelopmental disorders
